# stratum spinosum

Organism: Homo sapiens
Source: Harmonizome dataset TISSUES Curated Tissue Protein Expression Evidence Scores
Set type: tissue
Association: protein-tissue associations by integrating evidence from manual literature curation
Measurement: association by literature curation

The layers of prickle cells over the layer of the stratum germinativum capable of undergoing mitosis. (BRENDA Tissue and Enzyme Source Ontology, BTO_0000435)

Genes (139):
AMPD3 APOBEC3A APOBEC3B ATIC ATP2C1 BNC1 C6orf15 CALR CALU CANX CARMIL2 CASP14 CCNE2 CD44 CELA1 CHRFAM7A CHRM5 CHRNA3 CHRNA7 CNFN COL7A1 CORO1A CSTA CXCL10 CXCL11
CXCL9 DDR1 DDX11 DDX11L8 DDX56 DEFB103A DEFB103B DHRS9 DSC2 DSC3 DSG1 DST EEF1B2 EIF3A ENTPD2 ENTPD3 ENTPD6 EPN3 EVPL FABP5 FGFR3 FLNB FLOT2 FOXE1 FZD3
GADD45GIP1 GDI1 HNRNPH1 HNRNPH3 HNRNPL IL36G ISL1 ITGA6 ITGB3 ITGB6 IVL KLK7 KRT10 KRT16 KRT19 KRT6B KRT7 KRTCAP2 KRTCAP3 LAMA3 LAMC2 LIPK LIPM LIPN LTAP1
MELK MST1R NACC1 NBL1 NRBF2 PADI3 PDIA3 PERP PI3 PLAAT4 PNN PPHLN1 PPL PRDX2 PSMA5 PSMB2 PSMB3 PSMB4 PSME1 PTBP1 RAB11FIP5 RBBP4 RDH16 RHEB RNASE7
RO60 S100A10 S100A11 S100A16 S100A2 S100A7 S100A8 S100A9 SDR16C5 SERPINB1 SFN SPINK5 SPRR1A SPRR1B SPRR2D SPRR2E SPRR3 SRI STIP1 SYPL1 TFDP2 TGM1 TP63 TPM3 TPM4
TPT1 TUBA1B TUBA1C TWF2 UBAP2L UBE2Q1 UBE3A VAV3 VPS4A WARS1 YWHAB YWHAH YWHAQ ZNF622
